# SUM-102PT

Organism: Homo sapiens
Source: Enrichr library DepMap CRISPR GeneDependency CellLines 2023
Set type: genes whose CRISPR knockout reduces the fitness of a cancer cell line
Resource: https://depmap.org/

Genes (142):
- EFR3A (EFR3 homolog A)
- UFC1 (ubiquitin-fold modifier conjugating enzyme 1)
- CDK6 (cyclin dependent kinase 6)
- TIPRL (TOR signaling pathway regulator)
- C18ORF21
- MAP3K7 (mitogen-activated protein kinase kinase kinase 7)
- TAF13 (TATA-box binding protein associated factor 13)
- PAK2 (p21 (RAC1) activated kinase 2)
- SNRNP48 (small nuclear ribonucleoprotein U11/U12 subunit 48)
- WDR48 (WD repeat domain 48)
- DSTN (destrin, actin depolymerizing factor)
- MT2A (metallothionein 2A)
- NSRP1 (nuclear speckle splicing regulatory protein 1)
- ZNF322 (zinc finger protein 322)
- ALDOC (aldolase, fructose-bisphosphate C)
- SOX9 (SRY-box transcription factor 9)
- CRTC2 (CREB regulated transcription coactivator 2)
- ZNF559 (zinc finger protein 559)
- DICER1 (dicer 1, ribonuclease III)
- BLTP2 (bridge-like lipid transfer protein family member 2)
- TEAD3 (TEA domain transcription factor 3)
- BRAT1 (BRCA1 associated ATM activator 1)
- SPRING1 (SREBF pathway regulator in golgi 1)
- KIF18B (kinesin family member 18B)
- IGLON5 (IgLON family member 5)
- CCDC12 (coiled-coil domain containing 12)
- ARID2 (AT-rich interaction domain 2)
- NASP (nuclear autoantigenic sperm protein)
- TSEN34 (tRNA splicing endonuclease subunit 34)
- AQP7 (aquaporin 7)
- BIRC2 (baculoviral IAP repeat containing 2)
- KRTAP5-3 (keratin associated protein 5-3)
- ATP6V0E1 (ATPase H+ transporting V0 subunit e1)
- NSMCE2 (NSE2 SUMO ligase component of SMC5/6 complex)
- DCTN1 (dynactin subunit 1)
- SURF4 (surfeit 4)
- PRCC (proline rich mitotic checkpoint control factor)
- OR10A4 (olfactory receptor family 10 subfamily A member 4)
- OR8A1 (olfactory receptor family 8 subfamily A member 1)
- UBE2V1 (ubiquitin conjugating enzyme E2 V1)
- DDA1 (DET1 and DDB1 associated 1)
- PTTG1 (PTTG1 regulator of sister chromatid separation, securin)
- NUP58 (nucleoporin 58)
- LGALS9B (galectin 9B)
- CRYGD (crystallin gamma D)
- ZNF273 (zinc finger protein 273)
- TSPYL5 (TSPY like 5)
- FBLIM1 (filamin binding LIM protein 1)
- STX4 (syntaxin 4)
- CTAGE9 (CTAGE family member 9)
- GJA3 (gap junction protein alpha 3)
- MED24 (mediator complex subunit 24)
- CNN2 (calponin 2)
- TSC1 (TSC complex subunit 1)
- BRCA2 (BRCA2 DNA repair associated)
- MED7 (mediator complex subunit 7)
- KRTAP5-1 (keratin associated protein 5-1)
- CDC42SE1 (CDC42 small effector 1)
- FRG2C (FSHD region gene 2 family member C)
- STXBP3 (syntaxin binding protein 3)
- ATXN10 (ataxin 10)
- CNOT2 (CCR4-NOT transcription complex subunit 2)
- UAP1 (UDP-N-acetylglucosamine pyrophosphorylase 1)
- STAG2 (STAG2 cohesin complex component)
- EXOC4 (exocyst complex component 4)
- EIF5B (eukaryotic translation initiation factor 5B)
- TFG (trafficking from ER to golgi regulator)
- NIPBL (NIPBL cohesin loading factor)
- CCS (copper chaperone for superoxide dismutase)
- HAPSTR1 (HUWE1 associated protein modifying stress responses)
- GCN1 (GCN1 activator of EIF2AK4)
- ASS1 (argininosuccinate synthase 1)
- CDC25A (cell division cycle 25A)
- PRDM10 (PR/SET domain 10)
- OR1E2 (olfactory receptor family 1 subfamily E member 2)
- RAB6A (RAB6A, member RAS oncogene family)
- KRTAP10-9 (keratin associated protein 10-9)
- NUP35 (nucleoporin 35)
- IMPDH2 (inosine monophosphate dehydrogenase 2)
- BRIP1 (BRCA1 interacting DNA helicase 1)
- ARHGEF7 (Rho guanine nucleotide exchange factor 7)
- BRD7 (bromodomain containing 7)
- DPY30 (dpy-30 histone methyltransferase complex regulatory subunit)
- BRAP (BRCA1 associated protein)
- LLPH (LLP homolog, long-term synaptic facilitation factor)
- CYB5B (cytochrome b5 type B)
- NUTM2A (NUT family member 2A)
- MDM2 (MDM2 proto-oncogene)
- AAAS (aladin WD repeat nucleoporin)
- APEX2 (apurinic/apyrimidinic endodeoxyribonuclease 2)
- SLC7A5 (solute carrier family 7 member 5)
- RAB7A (RAB7A, member RAS oncogene family)
- TWF1 (twinfilin actin binding protein 1)
- TECR (trans-2,3-enoyl-CoA reductase)
- KRABD5 (KRAB domain containing 5)
- TRAF2 (TNF receptor associated factor 2)
- CYB5R4 (cytochrome b5 reductase 4)
- CTDNEP1 (CTD nuclear envelope phosphatase 1)
- BARD1 (BRCA1 associated RING domain 1)
- MAEA (macrophage erythroblast attacher, E3 ubiquitin ligase)
- RGPD4 (RANBP2 like and GRIP domain containing 4)
- TLN1 (talin 1)
- ZFX (zinc finger protein X-linked)
- CA5A (carbonic anhydrase 5A)
- KCTD9 (potassium channel tetramerization domain containing 9)
- FIS1 (fission, mitochondrial 1)
- ZNF285 (zinc finger protein 285)
- FASN (fatty acid synthase)
- UBE2H (ubiquitin conjugating enzyme E2 H)
- BRCA1 (BRCA1 DNA repair associated)
- GMNN (geminin DNA replication inhibitor)
- MBTPS2 (membrane bound transcription factor peptidase, site 2)
- MED10 (mediator complex subunit 10)
- SREBF1 (sterol regulatory element binding transcription factor 1)
- SAP130 (Sin3A associated protein 130)
- SPATA31A7 (SPATA31 subfamily A member 7)
- PDCL3 (phosducin like 3)
- ZNF658 (zinc finger protein 658)
- WDR26 (WD repeat domain 26)
- USP1 (ubiquitin specific peptidase 1)
- PNISR (PNN interacting serine and arginine rich protein)
- RBM33 (RNA binding motif protein 33)
- DUXA (double homeobox A)
- MED19 (mediator complex subunit 19)
- WAPL (WAPL cohesin release factor)
- EIF2AK4 (eukaryotic translation initiation factor 2 alpha kinase 4)
- SHLD2 (shieldin complex subunit 2)
- ZNF468 (zinc finger protein 468)
- PAXIP1 (PAX interacting protein 1)
- PIK3CA (phosphatidylinositol-4,5-bisphosphate 3-kinase catalytic subunit alpha)
- MARK2 (microtubule affinity regulating kinase 2)
- LST1 (leukocyte specific transcript 1)
- DROSHA (drosha ribonuclease III)
- STAMBP (STAM binding protein)
- POLQ (DNA polymerase theta)
- TSC2 (TSC complex subunit 2)
- RHOA (ras homolog family member A)
- FANCI (FA complementation group I)
- H2AC7 (H2A clustered histone 7)
- THAP5 (THAP domain containing 5)
- BRD2 (bromodomain containing 2)
- KIF22 (kinesin family member 22)
